Organism: Mus musculus
Source: DoRothEA, low-confidence levels D and E
Confidence scale: A (highest, curated) to E (lowest, predicted from motifs or co-expression)

Confidence E, positive mode of regulation (193):
Gls, Itgbl1, Atl3, Map9, Pde3a, Ptpn14, Prune2, Kank2, Eif4e3, Lefty1, Pcolce2, Nox4, Eif5a2, Msrb3, Dact3, Aspn, Rab31, Cdc42bpa, Glrb, Rab23, Ddr2, Bmpr1b, Myoc, Lca5, Ptprq,
Popdc1, Magi2, Myo1d, Itga1, Col12a1, Jazf1, Slc2a10, Mpdz, Pappa2, Hspb6, Gpr135, Syde1, Fhod3, Ecm2, Rgs7bp, Ptgis, Sorbs1, Katnal1, Sulf1, Meox2, Fmod, Wscd2, Btc, Lix1l, Col8a1,
Lrrn4cl, Prdm6, Ehd2, Glipr1, Edil3, Nalcn, Fgf2, Rwdd1, Map1a, Prkar1a, Cyp2u1, Nkd1, Odad2, Rassf8, Crim1, Aebp1, 1500009L16Rik, Sema3e, Prkd1, Scrg1, Or51e2, Asns, Amigo2, Ppp3cb, Pln,
Myh10, Ltbp1, Ccdc3, Fbxl2, Rnf180, Lmod1, Adgrl3, Gpc4, Cd302, Acadl, Dmd, Acss3, Chrdl1, Spock1, Nudt4, Arb2a, Id4, Rbpms2, Lurap1l, Map1b, Clu, Ctdspl, Sfrp2, Aars1, Comp,
Tmem200a, Ntrk2, Stbd1, Cep112, Fgf7, Pcyt1b, Htr2a, Creg1, Pnma1, Slc16a2, Xpot, Spin1, Trabd2b, Dock11, Bmpr1a, Coch, Tbx18, Ryr2, Cfl2, Phgdh, Sbspon, Setbp1, Fbln1, Tshz3, Synpo2,
Mgp, Skap2, Nxph3, Crispld1, Fzd3, Fermt2, Sobp, Myh11, Adcy5, Cacna1c, Actn1, Rbpms, Pkd2, Kcnma1, Mars1, Rspo1, Map7d3, Lefty2, Niban1, Ttll7, Cacnb2, Gata6, Casq2, Irag1, Angpt1,
Fnbp1, Pls3, Pard3b, Cap2, Arnt2, Fhl5, Tcf7l2, Rbms3, Fat4, Lpp, Tmem35a, Cebpg, Timp2, Spart, Cnrip1, Prrx1, Cav2, Cabcoco1, Pip4p2, Inhba, Aoc3, Rspo2, Cald1, Crtap, Chodl,
Mylk, Ntrk3, Kif13a, Mbnl2, Mras, Cped1, Cybrd1, Tmod1, Dnajc6, Fbp1, Tlcd4, Pde1a, Tbl1x, Mcam, Sema3d, Tshz1, Antxr1, Negr1

Transcription factor: Mkx (mohawk homeobox)
